Organism: Rattus norvegicus
Source: Rat Genome Database, Mammalian Phenotype annotations

Genes whose perturbation gives this phenotype (2):
- Ctns (cystinosin, lysosomal cystine transporter): PMID:35695380
- Gla (galactosidase, alpha): PMID:29979634

Phenotype: increased urine calcium level
abnormally large amounts of calcium in the urine
Identifier: MP:0005441
Synonyms: hypercalcinuria; hypercalciuria; hypercalcuria
Parent terms: is a abnormal urine calcium level; is a increased calcium level
